Disease: dermatitis
Species: Danio rerio
Database: Alliance of Genome Resources disease annotations
Description: A skin disease characterized by itchy, erythematous, vesicular, weeping and crusting patches of skin.
Identifier: DOID:2723
Synonyms: dermatitides; inflammatory skin disease; skin inflammation
Parent terms: is a skin disease; is a Inflammation
Child terms with annotated genes: acrodermatitis (5); contact dermatitis (119); photosensitivity disease (26); pyoderma (4); pustulosis of palm and sole (3); bullous skin disease (89); seborrheic dermatitis (2); Drug Eruptions (32); Exfoliative Dermatitis (9); Neonatal Inflammatory Skin and Bowel Disease (4)
Evidence codes: IEA electronic annotation

Associated genes (19):
- adrb2a (adrenoceptor beta 2, surface a): implicated via orthology, IEA based on ADRB2 (Hsa)
- adrb2b (adrenoceptor beta 2, surface b): implicated via orthology, IEA based on ADRB2 (Hsa)
- col1a1a (collagen, type I, alpha 1a): marker via orthology, IEA based on COL1A1 (Hsa)
- col1a1b (collagen, type I, alpha 1b): marker via orthology, IEA based on COL1A1 (Hsa)
- fgf2 (fibroblast growth factor 2): implicated via orthology, IEA based on FGF2 (Hsa)
- hcn2b (hyperpolarization activated cyclic nucleotide gated potassium and sodium channel 2b): marker via orthology, IEA based on Hcn2 (Rno)
- ikbkb (inhibitor of nuclear factor kappa B kinase subunit beta): implicated via orthology, IEA based on IKBKB (Hsa)
- il13 (interleukin 13): implicated via orthology, IEA based on IL13 (Hsa)
- mhc1uba (major histocompatibility complex class I UBA): implicated via orthology, IEA based on HLA-B (Hsa)
- mhc1uma (major histocompatibility complex class I UMA): implicated via orthology, IEA based on HLA-B (Hsa)
- mhc1zba (major histocompatibility complex class I ZBA): implicated via orthology, IEA based on HLA-B (Hsa)
- mhc1zca (major histocompatibility complex class I ZCA): implicated via orthology, IEA based on HLA-B (Hsa)
- mhc1zda (major histocompatibility complex class I ZDA): implicated via orthology, IEA based on HLA-B (Hsa)
- mhc1zea (major histocompatibility complex class I ZEA): implicated via orthology, IEA based on HLA-B (Hsa)
- mhc1zfa (major histocompatibility complex class I ZFA): implicated via orthology, IEA based on HLA-B (Hsa)
- mhc1zja (major histocompatibility complex class I ZJA): implicated via orthology, IEA based on HLA-B (Hsa)
- tnfa (tumor necrosis factor a (TNF superfamily, member 2)): implicated via orthology, IEA based on TNF (Hsa)
- tnfb (tumor necrosis factor b (TNF superfamily, member 2)): implicated via orthology, IEA based on TNF (Hsa)
- znf750 (zinc finger protein 750): implicated via orthology, IEA based on ZNF750 (Hsa)

Further genes annotated to more specific terms (217):
relb, tap2a, shrprbck1r, cd151l, hbl4, cast, apoea, xrcc1, cyt1l, ngfrb, sharpin, mhc2dga, c3b.1, cat, il13ra2, apoc1, uvssa, cst14a.2, zgc:173729, plecb, ercc8, adam17b, havcr1, ccl27b, lama3,
ngfa, si:cabz01093077.1, tmem79b, itga6a, waslb, krt92, grip1, egfra, egfrb, cst14a.1, krt17, col7a1, polh, terf2, ngfra, plaub, bdnf, ifng1r, itga6l, gstm.1, nots, lamc2, casp8, il21r.2, tlr2,
slc39a4, atp2b1b, nr1i2, plaua, ccl27a, col17a1b, il17a/f3, si:dkey-78a14.4, odc1, tgfb1b, nod1, atp2b3a, serpinb1l3, ercc2, lamb3, gstt1b, serpinb1l1, c3b.2, icam3, col17a1a, hbl2, mmp2, im:7151449, traf3ip2a, si:dkey-78a14.5,
dst, dspb, ccr11.1, il13ra1, klhl24a, ercc4, fermt1, zgc:103601, si:busm1-194e12.8, lta, vdrb, fermt2, krt5, mmp30, cldn23l, ccl20a.3, ifng1, hnmt, pstpip1b, apoeb, mhc2dab, bfb, ercc6, stat6, itga6b,
pcdh1a, ddb2, pcdh1b, dspa, klhl24b, vdra, gstt1a, krt96, cst14b.1, si:rp71-1f1.5, ccr2, cldn23.1, atp2b3b, serpinb14, ercc5, kdr, gstp1.2, mhc2dcb, traf3ip2b, krt91, ifngr1l, vegfaa, dsg2.1, il4, timd4,
il1fma, gzm3.2, ercc3, c3a.6, caspa, ccl20b, anxa1b, adam17a, cd28, igfbp3, c3a.3, cd40lg, mhc2dgb, xpa, flt1, cfbl, gtf2h5, nfkbiab, itga3a, dsg2l, ms4a17a.11, mhc2d8.45b1, ntrk1, xpc, stat4,
cyt1, sele, clu, cd151, atp2b2, pstpip1a, cfb, anxa1d, ddb1, cldn23.2, tap2c, anxa1c, il4r.1, shoc2, c3a.4, tgm8, mbl2, tgfb1a, tlr7, ngfb, zgc:101040, zgc:123107, itgb4, brd2a, nfkbiz,
gstp1.1, mhc2dbb, dock8, hbl1, atp2b1a, ercc1, ccl20a.4, anxa1a, col6a4a, pleca, tlr8b, gstm.2, wasla, selp, mhc2daa, il21r.1, c3a.1, vegfab, tmem79a, cd36, krt15, cd40, elna, brd2b, nfkbiaa,
tlr4ba, itga3b, elnb, cd8a, tlr8a, phf11, cldn1, tap2t, havcr2, c3a.2, krt97, mmp9, ccl20l, tnfaip6, atp2c1, il17a/f1, f2
